# cellular response to fluid shear stress

Organism: Mus musculus
Source: Gene Ontology annotations
Aspect: biological process
Evidence codes: IDA direct assay; IEA electronic annotation; IMP mutant phenotype; ISO sequence orthology; ISS sequence or structural similarity

Any process that results in a change in state or activity of a cell (in terms of movement, secretion, enzyme production, gene expression, etc.) as a result of a fluid shear stress stimulus. Fluid shear stress is the force acting on an object in a system where the fluid is moving across a solid surface.

Genes annotated directly (16):
- Ca2 (carbonic anhydrase 2): involved in, IEA
- Has2 (hyaluronan synthase 2): involved in, IEA
- Hdac3 (histone deacetylase 3): involved in, ISS; IEA; ISO
- Hdac5 (histone deacetylase 5): involved in, IDA PMID:20181743
- Klf2 (Kruppel-like transcription factor 2 (lung)): involved in, IEA; ISO
- Mef2c (myocyte enhancer factor 2C): involved in, IDA PMID:20181743
- Mmp2 (matrix metallopeptidase 2): involved in, IEA
- Mtss1 (MTSS I-BAR domain containing 1): involved in, IDA PMID:20181743
- Nfe2l2 (nuclear factor, erythroid derived 2, like 2): involved in, ISS; IEA; ISO
- Pkd2 (polycystin 2, transient receptor potential cation channel): involved in, IMP PMID:19265036; IEA; ISO
- Plec (plectin): involved in, IMP PMID:9808630
- Ptgs2 (prostaglandin-endoperoxide synthase 2): acts upstream of or within, IDA PMID:24841674
- Ptk2b (PTK2 protein tyrosine kinase 2 beta): acts upstream of or within, IMP PMID:24841674
- Spp1 (secreted phosphoprotein 1): acts upstream of or within, IDA PMID:24841674
- Src (src proto-oncogene, non-receptor tyrosine kinase): acts upstream of or within, IMP PMID:24841674
- Xbp1 (X-box binding protein 1): involved in, ISS; ISO

Further genes annotated to more specific terms (4):
- Klf4 (Kruppel-like transcription factor 4 (gut))
- Ass1 (argininosuccinate synthetase 1)
- Socs5 (suppressor of cytokine signaling 5)
- Mapk7 (mitogen-activated protein kinase 7)

Identifier: GO:0071498
Parent terms: is a cellular response to stress; is a response to fluid shear stress
Child terms with annotated genes: cellular response to laminar fluid shear stress (6); vascular endothelial cell response to fluid shear stress (1)
